adult fruitless aSP-c neuron
Drosophila melanogaster, Alliance of Genome Resources curated wild-type expression

Adult fruitless neuron that develops from neuroblast SMPad4 (Ito et al., 2013). There are approximately 3 of these cells per hemisphere (Cachero et al., 2010).

Identifier: FBbt:00110453
Synonyms: aSP-c neuron; fru-aSP-c
Parent terms: is a fruitless expressing neuron; is a adult SMPad4 lineage neuron

Genes expressed here (1):
- fru (fruitless): (adult stage, in situ reporter) PMID:20832311
